sugar transmembrane transporter activity (GO:0051119)
Caenorhabditis elegans, WormEnrichr library Coexpression Predicted GO Molecular Function 2018

Set type: genes predicted for the term from their co-expression with genes already linked to it

Genes (83):
- rfip-1 (FIP-RBD domain-containing protein)
- F47E1.2 (Solute carrier organic anion transporter family member)
- pgp-3 (Multidrug resistance protein pgp-3)
- zipt-13 (Zrt (ZRT), Irt- (IRT-) like Protein Transporter)
- vha-9 (putative V-type proton ATPase subunit F)
- lgc-21 (Neurotransmitter-gated ion-channel ligand-binding domain-containing protein)
- ugt-51 (glucuronosyltransferase)
- catp-3 (Cation-transporting P-type ATPase N-terminal domain-containing protein)
- cdc-50.B (Cell cycle control protein 50A)
- D2030.2 (ATP-dependent Clp protease ATP-binding subunit clpX-like, mitochondrial)
- fat-5 (Delta(9)-fatty-acid desaturase fat-5)
- sma-5 (Mitogen-activated protein kinase sma-5;Protein kinase domain-containing protein)
- C18B12.4 (RING-type domain-containing protein)
- Y4C6B.2 (Amino acid transporter transmembrane domain-containing protein)
- cal-5 (EF-hand domain-containing protein)
- fos-1 (Transcription factor fos-1)
- prk-2 (Serine/threonine-protein kinase prk-2)
- C18B2.4 (GRAM domain-containing protein)
- cest-26 (Carboxylic ester hydrolase)
- mxl-3 (Protein mxl-3)
- gcp-2.1 (Glutamate carboxypeptidase 2 homolog)
- B0303.11 (Solute carrier family 12 protein B0303.11)
- pept-3 (Peptide transporter 3)
- rcan-1 (Calcipressin-like protein)
- mdl-1 (Mad-like protein 1)
- unc-43 (Calcium/calmodulin-dependent protein kinase II association-domain domain-containing protein;Calcium/calmodulin-dependent protein kinase type II)
- ugt-41 (glucuronosyltransferase)
- cyp-33C7 (CYtochrome P450 family)
- his-35 (Histone H2A)
- F25E2.3 (Acyl-CoA thioesterase II)
- mef-2 (MEF2 transcription factor homolog)
- acl-12 (Putative 1-acyl-sn-glycerol-3-phosphate acyltransferase acl-12)
- vem-1 (Protein vem-1)
- W02F12.2 (Alkaline ceramidase)
- vglu-2 (Major facilitator superfamily (MFS) profile domain-containing protein)
- zipt-2.1 (Zinc transporter ZIP3)
- C31H5.6 (BAAT/Acyl-CoA thioester hydrolase C-terminal domain-containing protein;BAAT/acyl-CoA thioester hydrolase protein)
- tps-1 (Alpha,alpha-trehalose-phosphate synthase)
- R11F4.1 (putative glycerol kinase)
- best-24 (Bestrophin homolog 24)
- Y32F6A.5 (Retinoid-inducible serine carboxypeptidase)
- Y9C9A.16 (Sulfide:quinone oxidoreductase, mitochondrial)
- atat-2 (Alpha-tubulin N-acetyltransferase 2)
- ftn-1 (Ferritin)
- nlp-40 (Peptide P4)
- ccch-1 (C3H1-type domain-containing protein)
- cat-4 (GTP cyclohydrolase 1)
- Y65B4A.2 (Peptidase C1A papain C-terminal domain-containing protein)
- nhx-5 (Sodium/hydrogen exchanger)
- cri-2 (Putative metalloproteinase inhibitor tag-225)
- tps-2 (Alpha,alpha-trehalose-phosphate synthase;Trehalose-6-phosphate phosphatase C-terminal domain-containing protein)
- anmt-3 (Nicotinamide N-methyltransferase-like)
- cex-1 (Calexcitin-1)
- C46G7.1 (Ribonuclease kappa)
- fat-6 (Delta(9)-fatty-acid desaturase fat-6)
- ugt-66 (UDP-glucuronosyltransferase)
- mak-1 (MAP kinase-activated protein kinase mak-1)
- saeg-1 (Suppressor of activated egl-4 protein 1)
- cal-2 (EF-hand domain-containing protein)
- endu-1 (Endoribonuclease endu-1)
- gst-36 (putative glutathione S-transferase gst-36)
- kgb-2 (Stress-activated protein kinase JNK)
- vhp-1 (Tyrosine-protein phosphatase vhp-1;protein-tyrosine-phosphatase)
- dlk-1 (Mitogen-activated protein kinase kinase kinase dlk-1)
- sod-4 (Extracellular superoxide dismutase;Superoxide dismutase)
- kgb-1 (GLH-binding kinase 1)
- nex-3 (Annexin)
- twk-8 (Potassium channel domain-containing protein)
- cnb-1 (EF-hand domain-containing protein;Protein phosphatase 2B regulatory subunit cnb-1)
- tdo-2 (Tryptophan 2,3-dioxygenase)
- ipp-5 (inositol-polyphosphate 5-phosphatase;putative type I inositol 1,4,5-trisphosphate 5-phosphatase)
- cgt-1 (Ceramide glucosyltransferase 1)
- jun-1 (BZIP domain-containing protein;Transcription factor jun-1)
- ceeh-1 (Epoxide hydrolase 1)
- F49C12.12 (DUF1648 domain-containing protein;Ribonuclease kappa)
- Y62E10A.13 (Phosphoserine phosphatase)
- ZK1290.5 (putative oxidoreductase ZK1290.5)
- R07E3.4 (ADP/ATP translocase)
- ctl-2 (Peroxisomal catalase 1)
- lgmn-1 (legumain)
- hmit-1.3 (Proton myo-inositol cotransporter hmit-1.3)
- M176.4 (lysoplasmalogenase)
- pfn-2 (Profilin-2)
